Organism: Rattus norvegicus
Source: Alliance of Genome Resources disease annotations
Evidence codes: IEA electronic annotation

Associated genes (1):
- Ssuh2 (ssu-2 homolog): implicated via orthology, IEA based on SSUH2 (Hsa)

Disease: dentin dysplasia type IC
A dentin dysplasia characterized by tooth crowns that are normal in morphology, form, and color and roots that are short, blunt, and malformed, resulting in severe tooth hypermobility starting in late childhood followed by spontaneous tooth loss around 20 years of age, that has material basis in heterozygous mutation in the SSUH2 gene on chromosome 3p25.
Identifier: DOID:0070706
Synonyms: DENTIN DYSPLASIA, TYPE IC
Parent terms: is a autosomal dominant disease; is a dentin dysplasia
